Organism: Caenorhabditis elegans
Source: Alliance of Genome Resources disease annotations
Evidence codes: IEA electronic annotation

Associated genes (1):
- syg-1 (Ig-like domain-containing protein;Synaptogenesis protein syg-1): implicated via orthology, IEA based on KIRREL1 (Hsa)

Disease: nephrotic syndrome type 23
A familial nephrotic syndrome characterized by onset of proteinuria in the first or second decade of life, mesangial hypercellularity, focal segmental glomerulosclerosis, and effacement of podocyte foot processes that has material basis in homozygous or compound heterozygous mutation in the KIRREL1 gene on chromosome 1q23.1.
Identifier: DOID:0112266
Synonyms: KIRREL1-RELATED CONDITION; NPHS23
Parent terms: is a autosomal recessive disease; is a familial nephrotic syndrome
